# sphingolipid catabolic process

Organism: Aspergillus nidulans FGSC A4
Source: Gene Ontology annotations
Aspect: biological process
Evidence codes: IBA biological aspect of ancestor; IEA electronic annotation

The chemical reactions and pathways resulting in the breakdown of sphingolipids, any of a class of lipids containing the long-chain amine diol sphingosine or a closely related base (a sphingoid).

Genes annotated directly (2):
- ANIA_03927 (inositol phosphosphingolipid phospholipase): involved in, IBA; IEA
- ANIA_01989 (sphinganine-1-phosphate aldolase DPL1): involved in, IBA

Further genes annotated to more specific terms (4):
- ANIA_02333 (ceramidase)
- ANIA_04245 (neutral/alkaline ceramidase)
- ANIA_10452 (ceramidase)
- ANIA_01522 (2-hydroxy-palmitic acid dioxygenase MPO1)

Identifier: GO:0030149
Synonyms: sphingolipid breakdown; sphingolipid catabolism; sphingolipid degradation
Parent terms: is a sphingolipid metabolic process; is a lipid catabolic process
Child terms with annotated genes: ceramide catabolic process (3); sphingoid catabolic process (1)
